Organism: Homo sapiens
Source: Harmonizome dataset Pathway Commons Protein-Protein Interactions
Set type: interacting protein
Association: protein-protein associations from low-throughput or high-throughput protein-protein interaction data
Measurement: association by data aggregation

Genes (145):
- PYGL (glycogen phosphorylase L)
- PRKCI (protein kinase C iota)
- RASGRP2 (RAS guanyl releasing protein 2)
- TCAP (titin-cap)
- GRIN2A (glutamate ionotropic receptor NMDA type subunit 2A)
- AKAP9 (A-kinase anchoring protein 9)
- ACTN2 (actinin alpha 2)
- GNG8 (G protein subunit gamma 8)
- ITGB5 (integrin subunit beta 5)
- CPLX1 (complexin 1)
- PRKCD (protein kinase C delta)
- ABCC8 (ATP binding cassette subfamily C member 8)
- PPFIA1 (PPFI scaffold protein A1)
- STXBP1 (syntaxin binding protein 1)
- GNG2 (G protein subunit gamma 2)
- RASGRP1 (RAS guanyl releasing protein 1)
- GRIN2C (glutamate ionotropic receptor NMDA type subunit 2C)
- PRKCE (protein kinase C epsilon)
- MYL6 (myosin light chain 6)
- PRKCB (protein kinase C beta)
- LMOD1 (leiomodin 1)
- VCL (vinculin)
- APCS (amyloid P component, serum)
- GNGT1 (G protein subunit gamma transducin 1)
- C1QBP (complement C1q binding protein)
- CALD1 (caldesmon 1)
- PPP3CA (protein phosphatase 3 catalytic subunit alpha)
- PPFIA3 (PPFI scaffold protein A3)
- CAMK2D (calcium/calmodulin dependent protein kinase II delta)
- DMD (dystrophin)
- MBL2 (mannose binding lectin 2)
- PPP3R1 (protein phosphatase 3 regulatory subunit B, alpha)
- TPM3 (tropomyosin 3)
- NFATC1 (nuclear factor of activated T cells 1)
- PYGM (glycogen phosphorylase, muscle associated)
- FCN3 (ficolin 3)
- DES (desmin)
- CALM1 (calmodulin 1)
- MYL6B (myosin light chain 6B)
- TLN1 (talin 1)
- PXN (paxillin)
- NFATC3 (nuclear factor of activated T cells 3)
- CAMK2A (calcium/calmodulin dependent protein kinase II alpha)
- RASGRF2 (Ras protein specific guanine nucleotide releasing factor 2)
- MYL1 (myosin light chain 1)
- CNGA1 (cyclic nucleotide gated channel subunit alpha 1)
- SNAP25 (synaptosome associated protein 25)
- VAMP2 (vesicle associated membrane protein 2)
- UNC13B (unc-13 homolog B)
- TPM4 (tropomyosin 4)
- TNNI3 (troponin I3, cardiac type)
- TNNI2 (troponin I2, fast skeletal type)
- GNG7 (G protein subunit gamma 7)
- RASGRP4 (RAS guanyl releasing protein 4)
- NEB (nebulin)
- MYL12B (myosin light chain 12B)
- CAMK2G (calcium/calmodulin dependent protein kinase II gamma)
- PLG (plasminogen)
- TMOD1 (tropomodulin 1)
- MASP2 (MBL associated serine protease 2)
- GNG3 (G protein subunit gamma 3)
- MYL9 (myosin light chain 9)
- TNNT1 (troponin T1, slow skeletal type)
- MYL3 (myosin light chain 3)
- TSPOAP1 (TSPO associated protein 1)
- GRIN1 (glutamate ionotropic receptor NMDA type subunit 1)
- KCNJ11 (potassium inwardly rectifying channel subfamily J member 11)
- MASP1 (MBL associated serine protease 1)
- TNNC1 (troponin C1, slow skeletal and cardiac type)
- F10 (coagulation factor X)
- NFATC2 (nuclear factor of activated T cells 2)
- ACTA2 (actin alpha 2, smooth muscle)
- VIM (vimentin)
- F8 (coagulation factor VIII)
- SORBS1 (sorbin and SH3 domain containing 1)
- GNG11 (G protein subunit gamma 11)
- TNNC2 (troponin C2, fast skeletal type)
- GNB1 (G protein subunit beta 1)
- GPR39 (G protein-coupled receptor 39)
- CACNA1B (calcium voltage-gated channel subunit alpha1 B)
- GNB3 (G protein subunit beta 3)
- SLC17A7 (solute carrier family 17 member 7)
- GNG4 (G protein subunit gamma 4)
- F13A1 (coagulation factor XIII A chain)
- ITGA1 (integrin subunit alpha 1)
- SYT1 (synaptotagmin 1)
- PRKCQ (protein kinase C theta)
- PRKCG (protein kinase C gamma)
- F9 (coagulation factor IX)
- GNG13 (G protein subunit gamma 13)
- TNNT2 (troponin T2, cardiac type)
- GNG12 (G protein subunit gamma 12)
- GRIN2D (glutamate ionotropic receptor NMDA type subunit 2D)
- FCN2 (ficolin 2)
- PYGB (glycogen phosphorylase B)
- PRKCA (protein kinase C alpha)
- MYBPC1 (myosin binding protein C1)
- GNGT2 (G protein subunit gamma transducin 2)
- TPM1 (tropomyosin 1)
- STX1A (syntaxin 1A)
- GNB5 (G protein subunit beta 5)
- PRKCH (protein kinase C eta)
- DLG4 (discs large MAGUK scaffold protein 4)
- INS (insulin)
- TNNI1 (troponin I1, slow skeletal type)
- GRIN2B (glutamate ionotropic receptor NMDA type subunit 2B)
- NEFL (neurofilament light chain)
- CACNA2D4 (calcium voltage-gated channel auxiliary subunit alpha2delta 4)
- RASGRF1 (Ras protein specific guanine nucleotide releasing factor 1)
- TTN (titin)
- MYBPC3 (myosin binding protein C3)
- MYL2 (myosin light chain 2)
- CNGB1 (cyclic nucleotide gated channel subunit beta 1)
- MYH3 (myosin heavy chain 3)
- MYH8 (myosin heavy chain 8)
- PRKCZ (protein kinase C zeta)
- SYT5 (synaptotagmin 5)
- SORBS3 (sorbin and SH3 domain containing 3)
- PLA2G4A (phospholipase A2 group IVA)
- MYH6 (myosin heavy chain 6)
- RAB3A (RAB3A, member RAS oncogene family)
- SPARC (secreted protein acidic and cysteine rich)
- FCN1 (ficolin 1)
- RIMS1 (regulating synaptic membrane exocytosis 1)
- MYH11 (myosin heavy chain 11)
- TNNT3 (troponin T3, fast skeletal type)
- CAMK2B (calcium/calmodulin dependent protein kinase II beta)
- HRG (histidine rich glycoprotein)
- PPFIA4 (PPFI scaffold protein A4)
- GNG5 (G protein subunit gamma 5)
- MYBPC2 (myosin binding protein C2)
- RHO (rhodopsin)
- GNB4 (G protein subunit beta 4)
- GNG10 (G protein subunit gamma 10)
- FASLG (Fas ligand)
- MYL4 (myosin light chain 4)
- ACTG2 (actin gamma 2, smooth muscle)
- CASR (calcium sensing receptor)
- PPFIA2 (PPFI scaffold protein A2)
- GNB2 (G protein subunit beta 2)
- TPM2 (tropomyosin 2)
- PPP3CB (protein phosphatase 3 catalytic subunit beta)
- ACTN3 (actinin alpha 3)
- KNG1 (kininogen 1)
- CACNA1C (calcium voltage-gated channel subunit alpha1 C)

Gene list: CACNB3
calcium channel, voltage-dependent, beta 3 subunit. This gene encodes a regulatory beta subunit of the voltage-dependent calcium channel. Beta subunits are composed of five domains, which contribute to the regulation of surface expression and gating of calcium channels and may also play a role in the regulation of transcription factors and calcium transport. [provided by RefSeq, Oct 2011] (NCBI Entrez Gene Database, 784)
Link: http://www.ncbi.nlm.nih.gov/gene/784
